Organism: Homo sapiens
Source: Harmonizome dataset Phosphosite Textmining Biological Term Annotations
Set type: biological term
Association: protein-biological term associations by occurrence of biological term in abstracts of publications describing phosphosite on protein
Measurement: association by text-mining

Genes (77):
- H3-3A (H3.3 histone A)
- TLK1 (tousled like kinase 1)
- MAPK3 (mitogen-activated protein kinase 3)
- YWHAG (tyrosine 3-monooxygenase/tryptophan 5-monooxygenase activation protein gamma)
- CHEK1 (checkpoint kinase 1)
- CENPA (centromere protein A)
- AURKB (aurora kinase B)
- CDKN1A (cyclin dependent kinase inhibitor 1A)
- CDC25C (cell division cycle 25C)
- MCM3 (minichromosome maintenance complex component 3)
- AKT1 (AKT serine/threonine kinase 1)
- NEK11 (NIMA related kinase 11)
- CDK1 (cyclin dependent kinase 1)
- CSNK2B (casein kinase 2 beta)
- FOXO1 (forkhead box O1)
- PPP1CC (protein phosphatase 1 catalytic subunit gamma)
- CDC25B (cell division cycle 25B)
- MAD2L1 (mitotic arrest deficient 2 like 1)
- SETMAR (SET and mariner transposase domain methyltransferase)
- MAPK14 (mitogen-activated protein kinase 14)
- TP73 (tumor protein p73)
- MAPK1 (mitogen-activated protein kinase 1)
- CDC25A (cell division cycle 25A)
- ING1 (inhibitor of growth family member 1)
- MDM4 (MDM4 regulator of p53)
- SYK (spleen associated tyrosine kinase)
- PRKDC (protein kinase, DNA-activated, catalytic subunit)
- CCNB1 (cyclin B1)
- CDKN1C (cyclin dependent kinase inhibitor 1C)
- RELA (RELA proto-oncogene, NF-kB subunit)
- CREB1 (cAMP responsive element binding protein 1)
- RPA2 (replication protein A2)
- STT3A (STT3 oligosaccharyltransferase complex catalytic subunit A)
- GSK3A (glycogen synthase kinase 3 alpha)
- VIM (vimentin)
- SMC1A (structural maintenance of chromosomes 1A)
- TOPBP1 (DNA topoisomerase II binding protein 1)
- PARN (poly(A)-specific ribonuclease)
- ATM (ATM serine/threonine kinase)
- CDK2 (cyclin dependent kinase 2)
- PIDD1 (p53-induced death domain protein 1)
- ATR (ATR checkpoint kinase)
- MAPT (microtubule associated protein tau)
- MCM7 (minichromosome maintenance complex component 7)
- FANCD2 (FA complementation group D2)
- RBBP8 (RB binding protein 8, endonuclease)
- RB1 (RB transcriptional corepressor 1)
- TICRR (TOPBP1 interacting checkpoint and replication regulator)
- BLM (BLM RecQ like helicase)
- NCF1 (neutrophil cytosolic factor 1)
- AURKA (aurora kinase A)
- CHEK2 (checkpoint kinase 2)
- MCM2 (minichromosome maintenance complex component 2)
- CEP164 (centrosomal protein 164)
- RAD51 (RAD51 recombinase)
- ATF2 (activating transcription factor 2)
- RAD9A (RAD9 checkpoint clamp component A)
- INCENP (inner centromere protein)
- GSK3B (glycogen synthase kinase 3 beta)
- BRIP1 (BRCA1 interacting DNA helicase 1)
- LRRK2 (leucine rich repeat kinase 2)
- NFKB1 (nuclear factor kappa B subunit 1)
- CLSPN (claspin)
- BRCA1 (BRCA1 DNA repair associated)
- LATS2 (large tumor suppressor kinase 2)
- JUN (Jun proto-oncogene, AP-1 transcription factor subunit)
- RAD17 (RAD17 checkpoint clamp loader component)
- HSPB1 (heat shock protein family B (small) member 1)
- FANCE (FA complementation group E)
- H3C1 (H3 clustered histone 1)
- MAPKAPK2 (MAPK activated protein kinase 2)
- CSNK1D (casein kinase 1 delta)
- ERRFI1 (ERBB receptor feedback inhibitor 1)
- TP53 (tumor protein p53)
- FANCM (FA complementation group M)
- H2AX (H2A.X variant histone)
- NBN (nibrin)

Gene list: chk1
